MP:0003822 decreased left ventricle systolic pressure
Mus musculus, Enrichr library MGI Mammalian Phenotype 2017

Set type: genes associated with a phenotype

Genes (11):
Atp2a2, Nrg1, Tnnt2, Vegfa, Timp3, Pdlim5, Fgf2, Maoa, Ndufs6, Dnm1l, Myh6
